# cellular response to potassium ion starvation (GO:0051365)

Organism: Mus musculus
Source: miEAA, GO Annotations indirect mature

microRNAs (22):
mmu-miR-329-3p, mmu-miR-466i-3p, mmu-miR-122-5p, mmu-miR-467f, mmu-miR-138-5p, mmu-miR-340-5p, mmu-miR-200c-3p, mmu-miR-466q, mmu-miR-362-3p, mmu-miR-125b-5p, mmu-miR-16-5p, mmu-miR-29b-3p, mmu-miR-377-3p, mmu-miR-3098-3p, mmu-miR-683, mmu-miR-342-3p, mmu-miR-466f-3p, mmu-miR-669c-3p, mmu-miR-200b-3p, mmu-miR-7001-3p, mmu-miR-709, mmu-miR-346-5p
